# metal resistance: decreased (metal cation)

Organism: Saccharomyces cerevisiae S288C
Source: Saccharomyces Genome Database phenotype annotations

Genes whose perturbation gives this phenotype (1):
- DRS2 (aminophospholipid-translocating P4-type ATPase DRS2): null, classical genetics, sensitive to Zn2+, Co2+, Mn2+, Ni2+ PMID:9852106

Parent terms: is a metal resistance: decreased
